# autosomal recessive nonsyndromic deafness 16

Organism: Xenopus tropicalis
Source: Alliance of Genome Resources disease annotations
Evidence codes: IEA electronic annotation

An autosomal recessive nonsyndromic deafness that is characterized by prelingual onset with severe to profound, stable hearing loss and has material basis in mutation in the STRC gene on chromosome 15q15.

Associated genes (1):
- strc (stereocilin): implicated via orthology, IEA based on STRC (Hsa), Strc (Mmu)

Identifier: DOID:0110471
Synonyms: autosomal recessive deafness 16; AUTOSOMAL RECESSIVE NONSYNDROMIC HEARING LOSS 16; DFNB16; STRC-RELATED CONDITION; STRC-RELATED DISORDERS
Parent terms: is a autosomal recessive nonsyndromic deafness
